Organism: Homo sapiens
Source: PathWhiz, Enrichment Map gene sets

Genes (8):
- PLCB1 (phospholipase C beta 1)
- HRH1 (histamine receptor H1)
- GNAQ (G protein subunit alpha q)
- ITPR1 (inositol 1,4,5-trisphosphate receptor type 1)
- GNB1 (G protein subunit beta 1)
- NFKB1 (nuclear factor kappa B subunit 1)
- GNG2 (G protein subunit gamma 2)
- PRKCB (protein kinase C beta)

Pathway: Cyclizine H1-Antihistamine Action
Identifier: PW059857
